Skin fibroblast - Skin
Homo sapiens, Enrichr library HuBMAP ASCTplusB augmented 2022

Set type: marker genes of a cell type
Resource: https://hubmapconsortium.github.io/ccf-asct-reporter/

Genes (103):
- MGP (matrix Gla protein)
- SEPTIN11 (septin 11)
- RGS5 (regulator of G protein signaling 5)
- IFFO1 (intermediate filament family orphan 1)
- ATP8B2 (ATPase phospholipid transporting 8B2)
- LGALS1 (galectin 1)
- ANTXR2 (ANTXR cell adhesion molecule 2)
- GLIPR2 (GLI pathogenesis related 2)
- RSPO1 (R-spondin 1)
- SIGLEC1 (sialic acid binding Ig like lectin 1)
- DIPK2B (divergent protein kinase domain 2B)
- C7 (complement C7)
- PALM2AKAP2 (PALM2 and AKAP2 fusion)
- DENND5A (DENN domain containing 5A)
- AVPR1A (arginine vasopressin receptor 1A)
- AQP1 (aquaporin 1 (Colton blood group))
- TACC1 (transforming acidic coiled-coil containing protein 1)
- WIPF1 (WAS/WASL interacting protein family member 1)
- GLDN (gliomedin)
- F3 (coagulation factor III, tissue factor)
- LIX1L (limb and CNS expressed 1 like)
- CDC42EP3 (CDC42 effector protein 3)
- LPIN2 (lipin 2)
- ARSB (arylsulfatase B)
- CCDC80 (coiled-coil domain containing 80)
- ANGPTL1 (angiopoietin like 1)
- PLEKHO1 (pleckstrin homology domain containing O1)
- GRK5 (G protein-coupled receptor kinase 5)
- PARVB (parvin beta)
- ARHGAP31 (Rho GTPase activating protein 31)
- FST (follistatin)
- BMERB1 (bMERB domain containing 1)
- AOC3 (amine oxidase copper containing 3)
- AKT3 (AKT serine/threonine kinase 3)
- CCL21 (C-C motif chemokine ligand 21)
- SHE (Src homology 2 domain containing E)
- CD209 (CD209 molecule)
- RECK (reversion inducing cysteine rich protein with kazal motifs)
- KIF13A (kinesin family member 13A)
- LILRB5 (leukocyte immunoglobulin like receptor B5)
- PTPRM (protein tyrosine phosphatase receptor type M)
- RAI2 (retinoic acid induced 2)
- MYCT1 (MYC target 1)
- MSRB3 (methionine sulfoxide reductase B3)
- VIM (vimentin)
- ARHGEF15 (Rho guanine nucleotide exchange factor 15)
- VWF (von Willebrand factor)
- CDH5 (cadherin 5)
- ENG (endoglin)
- PIP4K2A (phosphatidylinositol-5-phosphate 4-kinase type 2 alpha)
- CGNL1 (cingulin like 1)
- HABP4 (hyaluronan binding protein 4)
- SPARCL1 (SPARC like 1)
- MRAS (muscle RAS oncogene homolog)
- TIMP2 (TIMP metallopeptidase inhibitor 2)
- FAM107A (family with sequence similarity 107 member A)
- KANK2 (KN motif and ankyrin repeat domains 2)
- WIPI1 (WD repeat domain, phosphoinositide interacting 1)
- PECAM1 (platelet and endothelial cell adhesion molecule 1)
- DPYSL2 (dihydropyrimidinase like 2)
- MYH11 (myosin heavy chain 11)
- FGFR1 (fibroblast growth factor receptor 1)
- FERMT2 (FERM domain containing kindlin 2)
- TAL1 (TAL bHLH transcription factor 1, erythroid differentiation factor)
- LYVE1 (lymphatic vessel endothelial hyaluronan receptor 1)
- PLVAP (plasmalemma vesicle associated protein)
- RASA3 (RAS p21 protein activator 3)
- ADGRE5 (adhesion G protein-coupled receptor E5)
- ADH1B (alcohol dehydrogenase 1B (class I), beta polypeptide)
- EPB41L2 (erythrocyte membrane protein band 4.1 like 2)
- CD163 (CD163 molecule)
- CD99L2 (CD99 molecule like 2)
- EMCN (endomucin)
- EMP3 (epithelial membrane protein 3 (MAM blood group))
- ADGRF5 (adhesion G protein-coupled receptor F5)
- CD93 (CD93 molecule)
- SYT11 (synaptotagmin 11)
- CD34 (CD34 molecule)
- CSF1R (colony stimulating factor 1 receptor)
- CILP (cartilage intermediate layer protein)
- TACR1 (tachykinin receptor 1)
- RFTN1 (raftlin, lipid raft linker 1)
- NOSTRIN (nitric oxide synthase trafficking)
- C1QTNF7 (C1q and TNF related 7)
- CLEC14A (C-type lectin domain containing 14A)
- SLCO2B1 (solute carrier organic anion transporter family member 2B1)
- CMTM3 (CKLF like MARVEL transmembrane domain containing 3)
- SCARF1 (scavenger receptor class F member 1)
- FGD5 (FYVE, RhoGEF and PH domain containing 5)
- CCL14 (C-C motif chemokine ligand 14)
- CP (ceruloplasmin)
- ECSCR (endothelial cell surface expressed chemotaxis and apoptosis regulator)
- PDE4A (phosphodiesterase 4A)
- CREB3L2 (cAMP responsive element binding protein 3 like 2)
- TIE1 (tyrosine kinase with immunoglobulin like and EGF like domains 1)
- SH2B3 (SH2B adaptor protein 3)
- ZCCHC24 (zinc finger CCHC-type containing 24)
- ANXA6 (annexin A6)
- ACKR1 (atypical chemokine receptor 1 (Duffy blood group))
- PAM (peptidylglycine alpha-amidating monooxygenase)
- ARHGAP29 (Rho GTPase activating protein 29)
- DAB2 (DAB adaptor protein 2)
- ESAM (endothelial cell adhesion molecule)
